Organism: Caenorhabditis elegans
Source: Gene Ontology annotations
Aspect: molecular function
Evidence codes: IDA direct assay

Genes annotated directly (1):
- let-767 (Very-long-chain 3-oxooacyl-coA reductase let-767): enables, IDA PMID:18390550

GO term: long-chain-fatty-acyl-CoA reductase (NADP+) activity
Catalysis of the reaction: a long-chain fatty aldehyde + CoA + NADP+ = a long-chain fatty acyl-CoA + NADPH.
Identifier: GO:0050062
Synonyms: long-chain fatty acyl CoA reductase activity; long-chain fatty acyl-CoA reductase activity
Parent terms: is a oxidoreductase activity, acting on the aldehyde or oxo group of donors, NAD or NADP as acceptor
